Organism: Homo sapiens
Source: Harmonizome dataset Pathway Commons Protein-Protein Interactions
Set type: interacting protein
Association: protein-protein associations from low-throughput or high-throughput protein-protein interaction data
Measurement: association by data aggregation

Genes (6):
- HNF4A (hepatocyte nuclear factor 4 alpha)
- HSPA1L (heat shock protein family A (Hsp70) member 1 like)
- SNRNP70 (small nuclear ribonucleoprotein U1 subunit 70)
- SUCLG1 (succinate-CoA ligase GDP/ADP-forming subunit alpha)
- SUCLG2 (succinate-CoA ligase GDP-forming subunit beta)
- UBC (ubiquitin C)

Set: MRPS36
mitochondrial ribosomal protein S36. Mammalian mitochondrial ribosomal proteins are encoded by nuclear genes and help in protein synthesis within the mitochondrion. The mitochondrial ribosome (mitoribosome) consists of a small 28S subunit and a large 39S subunit. They have an estimated 75% protein to rRNA composition compared to prokaryotic ribosomes, where this ratio is reversed. Another difference between mammalian mitoribosomes and prokaryotic ribosomes is that the latter contain a 5S rRNA. Among different species, the proteins comprising the mitoribosome differ greatly in sequence, and sometimes in biochemical properties, which prevents easy recognition by sequence homology. This gene encodes a 28S subunit protein. Pseudogenes corresponding to this gene are found on chromosomes 3p, 4q, 8p, 11q, 12q, and 20p. [provided by RefSeq, Jul 2008] (NCBI Entrez Gene Database, 92259)
Link: http://www.ncbi.nlm.nih.gov/gene/92259
